Organism: Mus musculus
Source: Gene Ontology annotations
Aspect: cellular component
Evidence codes: IBA biological aspect of ancestor; IDA direct assay; IEA electronic annotation; ISO sequence orthology; ISS sequence or structural similarity

Genes annotated directly (15):
- Top1mt: is active in, IBA | located in, IEA; ISO
- Mtnap1: located in, IDA PMID:37676315; IEA; ISO
- Sod2: located in, ISO; IEA
- Mpg (N-methylpurine-DNA glycosylase): located in, IEA
- Prorp (protein only RNase P catalytic subunit): located in, IDA PMID:24703694
- Mterf2: located in, IDA PMID:19366608; IEA
- Grsf1 (G-rich RNA sequence binding factor 1): located in, ISS; ISO
- Hsd17b10 (hydroxysteroid (17-beta) dehydrogenase 10): located in, IDA PMID:24703694; IEA; ISO
- Ssbp1 (single-stranded DNA binding protein 1): is active in, IBA | located in, ISS; IEA; ISO
- Poldip2 (polymerase (DNA-directed), delta interacting protein 2): is active in, IBA | located in, IEA; ISO
- Polq (polymerase (DNA directed), theta): is active in, IEA; ISO
- Atad3a (ATPase family, AAA domain containing 3A): located in, IEA
- Tefm: is active in, IBA | located in, ISS; IEA; ISO
- Elac2 (elaC ribonuclease Z 2): located in, IDA PMID:24703694; IEA; ISO
- Tfam: is active in, IBA | located in, IDA PMID:24703694; ISS; IEA; ISO

Genes annotated directly: located in, IEA; ISO (22):
Polrmt, Hadhb, Lonp1, Tfb1m, Cps1, Slc25a5, Acadvl, Shmt2, Supv3l1, Tert, Atp5f1b, Polg2, Hadha, Tfb2m, Tufm, Hspa9, Dbt, Vdac1, Clpx, Dna2, Lrrc59, Lrpprc

Genes annotated directly: located in, ISO (6):
- Mterf1a
- Vdac2 (voltage-dependent anion channel 2)
- Dnaja3 (DnaJ heat shock protein family (Hsp40) member A3)
- Pif1 (PIF1 5'-to-3' DNA helicase)
- Mthfs (5, 10-methenyltetrahydrofolate synthetase)
- Mterf1b

Genes annotated directly: located in, ISS; IEA; ISO (8):
- Uqcc2 (ubiquinol-cytochrome c reductase complex assembly factor 2)
- Trmt10c
- Ddx28 (DEAD box helicase 28)
- Fastkd5 (FAST kinase domains 5)
- Dhx30 (DExH-box helicase 30)
- Twnk (twinkle mtDNA helicase)
- Polg (polymerase (DNA directed), gamma)
- Fastkd2 (FAST kinase domains 2)

GO term: mitochondrial nucleoid
The region of a mitochondrion to which the DNA is confined.
Identifier: GO:0042645
Parent terms: is a nucleoid; is a intracellular membraneless organelle; part of mitochondrial matrix
Child terms with annotated genes: mitochondrial chromosome (2)
